# KAT5 human tf ARCHS4 coexpression

Organism: Homo sapiens
Source: Enrichr library ARCHS4 TFs Coexp
Set type: genes whose expression correlates most with the named gene across public RNA-seq samples
Resource: http://amp.pharm.mssm.edu/archs4

Genes (299):
AAMP, ABCD1, ABHD16B, ACP2, ACSS1, ADRM1, AKT1, AKT1S1, AMDHD2, ANAPC2, ANXA11, AP1B1, AP2M1, AP5B1, AP5Z1, APH1A, ARAF, ARAP1, ARF1, ARF5, ARFGAP2, ARHGAP4, ARHGAP45, ARHGDIA, ARHGEF2,
ARID5A, ATP13A1, ATP6AP1, ATP6V0D1, ATXN7L3, AUP1, AXIN1, BCL3, BSG, C6orf47, CALHM2, CAPG, CAPN1, CAPZB, CCAR2, CCDC22, CDC37, CFAP144, CFAP276, CFL1, CHERP, CHMP4B, CHTF8, CIB1, CIZ1,
CLASRP, CLCN7, CLPTM1, CMTR1, CNPY3, COPE, CORO1B, CORO7, CPSF7, CSK, CTDSP1, CTSD, CYBA, CYBC1, DAPK3, DBNL, DCAF15, DHX38, DNAJB12, DNM2, DOK3, DPP7, DYNLL1P3, EDC4, EFHD2,
EGLN2, EHBP1L1, EHD1, EIF3G, EIF4H, ELK1, ELL, ELOVL1, EMD, EML3, EMP3, ESYT1, FASTK, FBRS, FBXW5, FERMT3, FLII, FLOT2, FPGS, FZR1, GAK, GMIP, GNAI2, GNB2, GPAA1,
GPR132, GRB2, GRINA, GRK2, GRK6, GRN, HGS, HLA-A, HM13, HMGXB3, HSF1, IFNGR2, IKBKE, IKBKG, IMPDH1, INPPL1, INTS5, IRF5, ISY1-RAB43, KCNAB2, KCNN4, KCTD5, KEAP1, KLF16, KLHDC3,
LAPTM5, LIMD2, LMAN2, LRCH4, LRP10, LSP1, MAF1, MAN2B1, MAP3K11, MAPKAPK2, MARK2, MED15, MED16, MED25, MGAT1, MOGS, MTA2, MYD88, MYO1G, MYO9B, NAPA, NBEAL2, NDOR1, NDUFV1, NFKB2,
NINJ1, NR1H2, NRROS, NT5C, NUCB1, OAZ1, OGFR, OS9, OSCAR, OSM, PCED1A, PCNX3, PES1, PFKL, PI4KB, PIM1, PIM3, PKN1, PLEKHM2, PLEKHO2, PML, PNPLA6, PPAN-P2RY11, PPP1CA, PPP1R18,
PPP1R9B, PPP4C, PPP6R1, PRKCD, PRPF6, PSAP, PSMD3, PTGES2, PUF60, RAB11B, RAB35, RAB5C, RALGDS, RALY, RAPGEF1, RASSF5, RAVER1, RBM14, RBM42, REEP4, RELA, RELB, RELT, REXO1, RHOG,
RHOT2, RHOXF1P3, RIC8A, RNASEH2C, RNF126, RNF167, RNF40, RNH1, RP11-343C2.11, RPS6KA1, RPS6KA4, RUSF1, SART1, SBNO2, SCAF1, SCAMP2, SCYL1, SDF4, SEC61A1, SEPTIN9, SF1, SF3A1, SF3B2, SF3B4, SFXN3,
SGSM3, SH3BP1, SH3BP5L, SHKBP1, SIRT6, SKIC2, SLC35B2, SMARCB1, SMARCD2, SMG5, SNRNP70, SRPRA, SRRT, STAT5A, STAT6, STK40, STX10, STXBP2, SUN2, SUPT5H, SYK, SYNGR2, SYVN1, SZRD1, TAB1,
TAGLN2, TALDO1, TBC1D9B, TBXAS1, TCIRG1, TFE3, TGFB1, TICAM1, TMEM259, TNIP1, TOM1, TPD52L2, TPP1, TRABD, TRADD, TRIM25, TRMT2A, TSC22D4, TSSC4, TTLL12, TWF2, TXNDC11, U2AF2, UBAP1, UBC,
UBTF, UNC13D, UPF1, USF2, USP19, USP20, USP5, VAC14, VASP, VPS37C, WBP2, WDR1, WDR24, WDR6, WDR81, XAB2, ZBTB45, ZBTB7B, ZC3H12A, ZFYVE27, ZNF592, ZNF768, ZNF865, ZYX
